FAM172A
Homo sapiens, miEAA, miRTarBase mature

microRNAs (7):
hsa-miR-6835-3p hsa-miR-330-3p hsa-miR-6511a-5p hsa-miR-218-5p hsa-miR-1827 hsa-miR-421 hsa-miR-1910-3p
